# germ cell migration

Organism: Homo sapiens
Source: Harmonizome dataset GO Biological Process Annotations 2015
Set type: biological process

The orderly movement of a cell specialized to produce haploid gametes through the embryo from its site of production to the place where the gonads will form. (Gene Ontology, GO_0008354)

Genes (11):
- FOXC1 (forkhead box C1)
- TGFB1 (transforming growth factor beta 1)
- TGFBR1 (transforming growth factor beta receptor 1)
- KIT (KIT proto-oncogene, receptor tyrosine kinase)
- ITGB1 (integrin subunit beta 1)
- CXADR (CXADR cell adhesion molecule)
- PLPP3 (phospholipid phosphatase 3)
- CXCR4 (C-X-C motif chemokine receptor 4)
- CXCL12 (C-X-C motif chemokine ligand 12)
- DMRT1 (doublesex and mab-3 related transcription factor 1)
- PLPP1 (phospholipid phosphatase 1)

Link: http://amigo.geneontology.org/amigo/term/GO:0008354
